Cell type: Enterochromaffin cell, Pancreas
Species: Mus musculus
Database: CellMarker 2.0
Cell Ontology: CL:0000577
Papers: Single-Cell Transcriptomics Reveals a Conserved Metaplasia Program in Pancreatic Injury. Gastroenterology 2021 (PMID 34695382)
Tissue: Pancreas
Condition: normal

Marker genes (1):
- Ddc (dopa decarboxylase): experiment (PMID 34695382)
